Set: TG(20:0/20:3n6/20:5(5Z,8Z,11Z,14Z,17Z))
Species: Homo sapiens
Database: Harmonizome dataset HMDB Metabolites of Enzymes
Link: http://www.hmdb.ca/metabolites/HMDB45967
Set type: metabolite
Association: protein-metabolite associations by manual literature curation
Measurement: association by literature curation

Genes (34):
PNLIPRP1 CPT2 PNLIP P4HB APOB CETP MOGAT1 APOC3 APOA4 MOGAT3 LPL LIPG SLC27A1 APOE LIPA CES1 LIPC CD36 PNPLA4 DGAT1 CPT1A APOA1 APOA5 DGAT2 LIPE
PNPLA3 PNLIPRP2 MOGAT2 PLB1 LIPF CPT1B CEL MGLL MTTP
